Organism: Homo sapiens
Source: Enrichr library PFOCR Pathways 2023
Set type: genes read from a pathway figure of a published paper
Resource: https://pfocr.wikipathways.org/

Genes (12):
- DIAPH2 (diaphanous related formin 2)
- DIAPH3 (diaphanous related formin 3)
- FOXL2 (forkhead box L2)
- LATS1 (large tumor suppressor kinase 1)
- LATS2 (large tumor suppressor kinase 2)
- MST1 (macrophage stimulating 1)
- SAV1 (salvador family WW domain containing protein 1)
- TAFAZZIN (tafazzin, phospholipid-lysophospholipid transacylase)
- TEAD1 (TEA domain transcription factor 1)
- TEAD2 (TEA domain transcription factor 2)
- TEAD3 (TEA domain transcription factor 3)
- TEAD4 (TEA domain transcription factor 4)

Gene list: PMC4309737 F3
Study: PMC4309737
